Relations of Homo sapiens ANKRD18A in curated interaction databases, through Pathway Commons

ANKRD18A interacts with CXCR6 (BioGRID) [PMID 28514442]; FAU (IntAct/BioGRID) [PMID 30021884]; H3-4 (IntAct/BioGRID) [PMID 30021884]; KIF20A (BioGRID) [PMID 31586073]; NEMF (IntAct/BioGRID) [PMID 28514442]; RNF123 (BioGRID) [PMID 29676528]; TTC33 (IntAct/BioGRID) [PMID 28514442]; YWHAQ (BioGRID) [PMID 20618440]; YWHAZ (IntAct) [PMID 20618440].